Organism: Homo sapiens
Source: Human Phenotype Ontology gene annotations

Genes with this phenotype in their diseases (1):
- GRHPR (glyoxylate and hydroxypyruvate reductase): primary hyperoxaluria type 2 (OMIM:260000, 1/1)

Phenotype: Elevated urinary L-glycerate level
The amount of L-glycerate in the urine, normalized for urine concentration, is above the upper limit of normal.
Identifier: HP:6000670
Parent terms: is a Elevated urinary monocarboxylic acid level
